Organism: Canis lupus familiaris
Source: Gene Ontology annotations
Aspect: biological process
Evidence codes: IEA electronic annotation

Genes annotated directly (3):
- ACTN2 (actinin alpha 2): involved in, IEA
- DLG1 (discs large MAGUK scaffold protein 1): involved in, IEA
- KIF5B (kinesin family member 5B): involved in, IEA

Further genes annotated to more specific terms (10):
- ATP1B1 (ATPase Na+/K+ transporting subunit beta 1)
- AKAP6 (A-kinase anchoring protein 6)
- KCNIP2 (potassium voltage-gated channel interacting protein 2)
- WNK1 (WNK lysine deficient protein kinase 1)
- AMIGO1 (adhesion molecule with Ig like domain 1)
- KCNE5 (potassium voltage-gated channel subfamily E regulatory subunit 5)
- WNK4 (WNK lysine deficient protein kinase 4)
- KCNQ1 (potassium voltage-gated channel subfamily Q member 1)
- WNK2 (WNK lysine deficient protein kinase 2)
- KCNH2 (potassium voltage-gated channel subfamily H member 2)

GO term: positive regulation of potassium ion transport
Any process that activates or increases the frequency, rate or extent of the directed movement of potassium ions (K+) into, out of or within a cell, or between cells, by means of some agent such as a transporter or pore.
Identifier: GO:0043268
Synonyms: positive regulation of K+ transport; positive regulation of potassium transport; up regulation of potassium ion transport; up-regulation of potassium ion transport; upregulation of potassium ion transport
Parent terms: is a regulation of potassium ion transport; is a positive regulation of monoatomic ion transport
Regulates: positively regulates potassium ion transport
Child terms with annotated genes: positive regulation of potassium ion transmembrane transport (10)
